ruffle organization (GO:0031529)
Homo sapiens, miEAA, GO Annotations indirect mature

microRNAs (295):
hsa-miR-3650 hsa-miR-520d-3p hsa-miR-3609 hsa-miR-5011-5p hsa-miR-106b-3p hsa-miR-3612 hsa-miR-101-3p hsa-let-7b-5p hsa-miR-3180-5p hsa-miR-7154-5p hsa-miR-5692c hsa-miR-8064 hsa-miR-646 hsa-miR-3665 hsa-miR-4659b-3p hsa-miR-302a-3p hsa-miR-548o-3p hsa-miR-299-5p hsa-miR-4260 hsa-miR-190a-3p hsa-miR-3148 hsa-miR-30b-3p hsa-miR-155-5p hsa-miR-4478 hsa-miR-124-3p
hsa-miR-6875-3p hsa-miR-6779-5p hsa-miR-381-3p hsa-miR-450a-2-3p hsa-miR-3685 hsa-miR-5700 hsa-miR-6805-3p hsa-miR-1293 hsa-miR-133a-3p hsa-miR-374b-5p hsa-miR-4659a-3p hsa-miR-26b-5p hsa-miR-374a-3p hsa-miR-3120-3p hsa-miR-3194-3p hsa-miR-3074-3p hsa-miR-142-3p hsa-miR-199a-5p hsa-miR-365a-3p hsa-miR-339-5p hsa-miR-2276-3p hsa-miR-6814-5p hsa-miR-939-5p hsa-miR-2110 hsa-miR-513c-5p
hsa-miR-3689b-3p hsa-miR-499a-3p hsa-miR-616-5p hsa-miR-548ah-5p hsa-miR-3686 hsa-miR-1267 hsa-miR-6802-3p hsa-miR-7977 hsa-miR-3620-3p hsa-miR-6884-5p hsa-miR-651-3p hsa-miR-650 hsa-miR-145-3p hsa-miR-5572 hsa-miR-664b-3p hsa-miR-6825-3p hsa-miR-4796-3p hsa-miR-5587-5p hsa-miR-586 hsa-miR-4524a-5p hsa-miR-130b-3p hsa-miR-3934-5p hsa-miR-101-5p hsa-miR-361-5p hsa-miR-188-5p
hsa-miR-373-3p hsa-miR-525-5p hsa-miR-106a-5p hsa-miR-10a-5p hsa-miR-570-3p hsa-miR-1207-5p hsa-miR-363-3p hsa-miR-30c-5p hsa-miR-33a-5p hsa-miR-4311 hsa-miR-16-5p hsa-miR-15a-5p hsa-miR-4763-3p hsa-miR-548az-5p hsa-let-7e-3p hsa-miR-3174 hsa-miR-519b-3p hsa-miR-877-3p hsa-miR-372-5p hsa-miR-4770 hsa-miR-545-3p hsa-miR-652-3p hsa-miR-6825-5p hsa-miR-769-5p hsa-miR-371a-5p
hsa-miR-106b-5p hsa-miR-875-5p hsa-miR-526b-3p hsa-miR-3689a-3p hsa-miR-4775 hsa-miR-520h hsa-miR-6810-5p hsa-miR-367-3p hsa-miR-374a-5p hsa-miR-424-5p hsa-miR-519d-3p hsa-miR-574-3p hsa-miR-374c-5p hsa-miR-224-5p hsa-miR-3152-5p hsa-miR-30c-1-3p hsa-miR-186-5p hsa-miR-153-5p hsa-miR-194-5p hsa-miR-146a-5p hsa-miR-1273h-5p hsa-miR-3150a-3p hsa-miR-7157-5p hsa-miR-6745 hsa-miR-7106-5p
hsa-miR-548t-5p hsa-miR-103a-3p hsa-miR-16-1-3p hsa-miR-548ba hsa-miR-3613-3p hsa-miR-3622b-5p hsa-miR-548ag hsa-miR-6761-3p hsa-miR-5197-5p hsa-miR-583 hsa-miR-25-3p hsa-miR-21-5p hsa-miR-4777-3p hsa-miR-30c-2-3p hsa-miR-8060 hsa-miR-503-5p hsa-miR-3144-3p hsa-miR-6836-3p hsa-miR-4524b-5p hsa-miR-29b-2-5p hsa-miR-93-5p hsa-miR-520a-5p hsa-miR-542-3p hsa-miR-6072 hsa-miR-670-3p
hsa-miR-1178-5p hsa-miR-3973 hsa-miR-8057 hsa-let-7a-5p hsa-miR-383-3p hsa-miR-144-3p hsa-miR-27a-3p hsa-miR-6883-5p hsa-miR-6853-3p hsa-miR-367-5p hsa-miR-6756-5p hsa-miR-7150 hsa-miR-373-5p hsa-miR-365b-3p hsa-miR-193b-3p hsa-miR-1276 hsa-miR-6799-5p hsa-miR-514b-5p hsa-miR-6504-3p hsa-miR-454-5p hsa-miR-302c-3p hsa-miR-3923 hsa-miR-302e hsa-miR-5691 hsa-miR-32-5p
hsa-miR-363-5p hsa-miR-6766-5p hsa-miR-4708-5p hsa-miR-6780a-5p hsa-miR-548ai hsa-miR-582-5p hsa-miR-4720-3p hsa-miR-185-5p hsa-miR-1-3p hsa-miR-6831-3p hsa-miR-655-3p hsa-miR-15b-5p hsa-miR-6088 hsa-miR-3613-5p hsa-miR-107 hsa-miR-4272 hsa-miR-92a-3p hsa-miR-149-5p hsa-miR-497-5p hsa-miR-485-5p hsa-miR-4455 hsa-miR-92b-3p hsa-miR-3689c hsa-miR-411-5p hsa-miR-451b
hsa-miR-1179 hsa-miR-20b-5p hsa-miR-372-3p hsa-miR-1278 hsa-miR-20a-5p hsa-miR-519a-3p hsa-miR-142-5p hsa-miR-300 hsa-miR-450a-1-3p hsa-miR-6768-3p hsa-miR-1250-3p hsa-miR-5696 hsa-miR-6865-3p hsa-miR-4470 hsa-miR-4310 hsa-miR-195-5p hsa-miR-143-3p hsa-miR-520b-3p hsa-miR-433-3p hsa-miR-4452 hsa-miR-302b-3p hsa-miR-335-5p hsa-miR-483-3p hsa-miR-1323 hsa-miR-6788-5p
hsa-miR-6828-3p hsa-miR-124-5p hsa-miR-3175 hsa-miR-338-3p hsa-miR-634 hsa-miR-5697 hsa-miR-155-3p hsa-miR-4715-5p hsa-miR-4477a hsa-miR-1343-5p hsa-miR-892a hsa-miR-3122 hsa-miR-17-5p hsa-miR-1206 hsa-miR-6883-3p hsa-miR-6785-5p hsa-miR-125b-2-3p hsa-miR-183-3p hsa-miR-320a-3p hsa-miR-3913-5p hsa-miR-760 hsa-miR-6071 hsa-miR-122-5p hsa-miR-149-3p hsa-miR-484
hsa-miR-590-3p hsa-miR-3929 hsa-miR-6866-3p hsa-miR-4678 hsa-miR-6513-5p hsa-miR-885-5p hsa-miR-5692b hsa-miR-576-5p hsa-miR-624-3p hsa-miR-181a-2-3p hsa-miR-520g-3p hsa-miR-520e-3p hsa-miR-1183 hsa-miR-22-3p hsa-miR-520a-3p hsa-miR-570-5p hsa-miR-6513-3p hsa-miR-520c-3p hsa-miR-4259 hsa-miR-302d-3p hsa-miR-6891-3p hsa-miR-3605-5p hsa-miR-519c-3p hsa-miR-4728-5p hsa-miR-6509-3p
hsa-miR-2115-3p hsa-miR-10b-5p hsa-miR-630 hsa-miR-887-5p hsa-miR-496 hsa-miR-34a-5p hsa-miR-6124 hsa-miR-6857-5p hsa-miR-579-3p hsa-miR-371b-5p hsa-miR-369-3p hsa-miR-6722-5p hsa-miR-1185-5p hsa-miR-6838-5p hsa-miR-6763-5p hsa-miR-3679-5p hsa-miR-4736 hsa-miR-425-3p hsa-miR-136-5p hsa-miR-4483
